Disease: Metrorrhagia
Species: Homo sapiens
Database: DisGeNET, all sources
UMLS: C0025874
Class: Pathologic Function

Score 0.1 to 0.3 (16):
FLI1, NPM1, NUMA1, PML, PRKAR1A, RARA, STAT3, STAT5B, ZBTB16, USP8, BCOR, CDH23, NABP1, TBL1XR1, FIP1L1, IRF2BP2

Score below 0.1, mostly text-mined (1):
- FST (follistatin)
